Organism: Mus musculus
Source: Gene Ontology annotations
Aspect: biological process
Evidence codes: IBA biological aspect of ancestor; IEA electronic annotation; ISO sequence orthology; ISS sequence or structural similarity; NAS non-traceable author statement

Genes annotated directly (9):
- Aurkb (aurora kinase B): involved in, NAS PMID:17956729; ISS; IEA; ISO
- Birc5 (baculoviral IAP repeat-containing 5): involved in, NAS PMID:17956729
- Cdca8 (cell division cycle associated 8): involved in, NAS PMID:17956729
- Incenp (inner centromere protein): involved in, NAS PMID:17956729
- Kif23 (kinesin family member 23): involved in, IBA; ISO
- Kif4 (kinesin family member 4): involved in, ISS; IEA
- Map10 (microtubule-associated protein 10): involved in, ISS; IBA; ISO
- Prc1 (protein regulator of cytokinesis 1): involved in, IBA
- Racgap1 (Rac GTPase-activating protein 1): involved in, ISS; IBA; IEA; ISO

Complexes and other annotated entities (1):
- Chromosomal passenger complex: involved in, NAS PMID:17956729

GO term: mitotic spindle midzone assembly
The cell cycle process in which the aggregation, arrangement and bonding together of a set of components forms the spindle midzone.
Identifier: GO:0051256
Synonyms: mitotic spindle midzone biogenesis; mitotic spindle midzone biosynthesis; mitotic spindle midzone formation; spindle midzone assembly involved in mitosis; spindle midzone biogenesis involved in mitosis; spindle midzone formation involved in mitosis
Parent terms: is a spindle midzone assembly; is a mitotic cell cycle process; part of mitotic spindle elongation; part of mitotic spindle assembly
